Organism: Rattus norvegicus
Source: miEAA, KEGG mature

microRNAs (22):
rno-miR-132-3p, rno-miR-181a-5p, rno-miR-290, rno-let-7a-5p, rno-miR-322-5p, rno-miR-29b-3p, rno-miR-93-5p, rno-miR-34a-5p, rno-miR-203a-3p, rno-miR-30c-5p, rno-miR-18a-5p, rno-miR-125a-5p, rno-miR-26b-5p, rno-miR-16-5p, rno-miR-30a-5p, rno-miR-664-3p, rno-miR-338-3p, rno-miR-150-5p, rno-miR-363-3p, rno-miR-29a-3p, rno-miR-106b-5p, rno-miR-30b-5p

microRNA set: Bladder cancer
